# regulation of epithelial cell differentiation involved in kidney development

Organism: Gallus gallus
Source: Gene Ontology annotations
Aspect: biological process
Evidence codes: IEA electronic annotation

Any process that modulates the frequency, rate or extent of epithelial cell differentiation involved in kidney development.

Genes annotated directly (1):
- PRKX (protein kinase cAMP-dependent catalytic subunit PRKX): involved in, IEA

Further genes annotated to more specific terms (8):
- LIF (leukemia inhibitory factor)
- GDNF (glial cell derived neurotrophic factor)
- LHX1 (LIM homeobox 1)
- CTNNB1 (catenin beta 1)
- MMP9 (matrix metallopeptidase 9)
- PROM1 (prominin 1)
- OSR1 (odd-skipped related transciption factor 1)
- GATA3 (GATA binding protein 3)

Identifier: GO:2000696
Parent terms: is a regulation of epithelial cell differentiation
Regulates: regulates epithelial cell differentiation involved in kidney development
Child terms with annotated genes: regulation of mesenchymal to epithelial transition involved in metanephros morphogenesis (2); regulation of nephron tubule epithelial cell differentiation (6); negative regulation of epithelial cell differentiation involved in kidney development (2)
